Organism: Homo sapiens
Source: miEAA, GO Annotations indirect mature

microRNAs (95):
- hsa-let-7d-3p
- hsa-miR-106b-5p
- hsa-miR-10b-5p
- hsa-miR-1183
- hsa-miR-1185-2-3p
- hsa-miR-122b-5p
- hsa-miR-1245a
- hsa-miR-1258
- hsa-miR-128-3p
- hsa-miR-1287-5p
- hsa-miR-142-3p
- hsa-miR-142-5p
- hsa-miR-145-5p
- hsa-miR-146a-5p
- hsa-miR-16-5p
- hsa-miR-17-5p
- hsa-miR-1915-3p
- hsa-miR-192-5p
- hsa-miR-203a-3p
- hsa-miR-20b-3p
- hsa-miR-21-5p
- hsa-miR-210-3p
- hsa-miR-217-5p
- hsa-miR-218-2-3p
- hsa-miR-218-5p
- hsa-miR-219a-5p
- hsa-miR-221-3p
- hsa-miR-221-5p
- hsa-miR-25-3p
- hsa-miR-26b-5p
- hsa-miR-299-5p
- hsa-miR-29a-3p
- hsa-miR-30a-5p
- hsa-miR-3135b
- hsa-miR-3140-3p
- hsa-miR-32-5p
- hsa-miR-330-3p
- hsa-miR-335-5p
- hsa-miR-342-5p
- hsa-miR-346
- hsa-miR-3606-5p
- hsa-miR-3613-3p
- hsa-miR-3619-3p
- hsa-miR-374a-5p
- hsa-miR-377-3p
- hsa-miR-3918
- hsa-miR-423-3p
- hsa-miR-4280
- hsa-miR-4327
- hsa-miR-4445-5p
- hsa-miR-4512
- hsa-miR-4668-5p
- hsa-miR-4685-5p
- hsa-miR-4690-3p
- hsa-miR-4731-3p
- hsa-miR-4782-3p
- hsa-miR-4801
- hsa-miR-4802-5p
- hsa-miR-5002-5p
- hsa-miR-508-3p
- hsa-miR-514a-3p
- hsa-miR-514b-3p
- hsa-miR-520d-5p
- hsa-miR-524-5p
- hsa-miR-548aa
- hsa-miR-548ap-3p
- hsa-miR-548as-3p
- hsa-miR-548at-3p
- hsa-miR-548at-5p
- hsa-miR-548ay-3p
- hsa-miR-548t-3p
- hsa-miR-5590-3p
- hsa-miR-561-3p
- hsa-miR-5685
- hsa-miR-6073
- hsa-miR-636
- hsa-miR-6514-5p
- hsa-miR-660-3p
- hsa-miR-6764-5p
- hsa-miR-6766-3p
- hsa-miR-6791-3p
- hsa-miR-6829-3p
- hsa-miR-6835-3p
- hsa-miR-6837-5p
- hsa-miR-6844
- hsa-miR-6885-3p
- hsa-miR-8062
- hsa-miR-8073
- hsa-miR-8079
- hsa-miR-8084
- hsa-miR-876-3p
- hsa-miR-921
- hsa-miR-92a-3p
- hsa-miR-92b-3p
- hsa-miR-93-5p

microRNA set: aorta development (GO:0035904)
